# hsa-miR-19a-5p

Organism: Homo sapiens
Source: DIANA-TarBase v9

Targets supported by HITS-CLIP (93):
- MFHAS1 (multifunctional ROCO family signaling regulator 1)
- ARID2 (AT-rich interaction domain 2)
- ACVR2B (activin A receptor type 2B)
- DOCK4 (dedicator of cytokinesis 4)
- ARHGAP11A-SCG5 (ARHGAP11A-SCG5 readthrough)
- MAP1B (microtubule associated protein 1B)
- TCP1 (t-complex 1)
- NEDD4L (NEDD4 like E3 ubiquitin protein ligase)
- PIM1 (Pim-1 proto-oncogene, serine/threonine kinase)
- CNBP (CCHC-type zinc finger nucleic acid binding protein)
- NELL2 (neural EGFL like 2)
- UBR3 (ubiquitin protein ligase E3 component n-recognin 3)
- NFX1 (nuclear transcription factor, X-box binding 1)
- DR1 (down-regulator of transcription 1)
- NOL4L (nucleolar protein 4 like)
- SMAP1 (small ArfGAP 1)
- ACVR1 (activin A receptor type 1)
- HMGCS1 (3-hydroxy-3-methylglutaryl-CoA synthase 1)
- CDK7 (cyclin dependent kinase 7)
- PCGF3 (polycomb group ring finger 3)
- ECPAS (Ecm29 proteasome adaptor and scaffold)
- MYCBP2 (MYC binding protein 2)
- DLGAP4 (DLG associated protein 4)
- PTPRZ1 (protein tyrosine phosphatase receptor type Z1)
- SLC44A1 (solute carrier family 44 member 1)
- KIAA1549 (KIAA1549)
- NOL6 (nucleolar protein 6)
- HNRNPA1L3 (heterogeneous nuclear ribonucleoprotein A1 like 3)
- TNRC6C (trinucleotide repeat containing adaptor 6C)
- DIP2B (DIP2 acetate--CoA ligase B (putative))
- UBTD2 (ubiquitin domain containing 2)
- TJP1 (tight junction protein 1)
- HTT (huntingtin)
- VAPA (VAMP associated protein A)
- TCEA1 (transcription elongation factor A1)
- DNM1L (dynamin 1L)
- RAP2C (RAP2C, member of RAS oncogene family)
- PRPF8 (pre-mRNA processing factor 8)
- KRAS (KRas proto-oncogene, GTPase)
- NOP9 (NOP9 nucleolar protein)
- SNX7 (sorting nexin 7)
- FAT4 (FAT atypical cadherin 4)
- ENC1 (ectodermal-neural cortex 1)
- CNOT6 (CCR4-NOT transcription complex subunit 6)
- PNISR (PNN interacting serine and arginine rich protein)
- SKI (SKI proto-oncogene)
- PRR3 (proline rich 3)
- POU3F2 (POU class 3 homeobox 2)
- FNBP1L (formin binding protein 1 like)
- PTPRD (protein tyrosine phosphatase receptor type D)
- NALF2 (NALCN channel auxiliary factor 2)
- PCLO (piccolo presynaptic cytomatrix protein)
- XYLT1 (xylosyltransferase 1)
- TLE3 (TLE family member 3, transcriptional corepressor)
- KIF3A (kinesin family member 3A)
- SPIN1 (spindlin 1)
- GOSR1 (golgi SNAP receptor complex member 1)
- EPHA3 (EPH receptor A3)
- SMARCC1 (SWI/SNF related BAF chromatin remodeling complex subunit C1)
- PSMD6 (proteasome 26S subunit, non-ATPase 6)
- GPBP1 (GC-rich promoter binding protein 1)
- LIMCH1 (LIM and calponin homology domains 1)
- ANKRD12 (ankyrin repeat domain 12)
- ATP5F1A (ATP synthase F1 subunit alpha)
- H2AC6 (H2A clustered histone 6)
- PPP3CB (protein phosphatase 3 catalytic subunit beta)
- OXCT1 (3-oxoacid CoA-transferase 1)
- NPEPPS (aminopeptidase puromycin sensitive)
- KCTD2 (potassium channel tetramerization domain containing 2)
- GRSF1 (G-rich RNA sequence binding factor 1)
- HSP90AB1 (heat shock protein 90 alpha family class B member 1)
- USP9Y (ubiquitin specific peptidase 9 Y-linked)
- SCG5 (secretogranin V)
- SUGP2 (SURP and G-patch domain containing 2)
- ZNF107 (zinc finger protein 107)
- HNRNPH2 (heterogeneous nuclear ribonucleoprotein H2)
- BACH2 (BACH transcriptional regulator 2)
- MAP3K7 (mitogen-activated protein kinase kinase kinase 7)
- CECR2 (CECR2 histone acetyl-lysine reader)
- PLPPR4 (phospholipid phosphatase related 4)
- NPAT (nuclear protein, coactivator of histone transcription)
- SEC61A2 (SEC61 translocon subunit alpha 2)
- DYNC1H1 (dynein cytoplasmic 1 heavy chain 1)
- CAMTA1 (calmodulin binding transcription activator 1)
- BRF2 (BRF2 general transcription factor IIIB subunit)
- FAT3 (FAT atypical cadherin 3)
- RABGAP1 (RAB GTPase activating protein 1)
- TMOD2 (tropomodulin 2)
- KAT6A (lysine acetyltransferase 6A)
- SLC26A2 (solute carrier family 26 member 2)
- ANKIB1 (ankyrin repeat and IBR domain containing 1)
- POU6F2 (POU class 6 homeobox 2)
- RAP1B (RAP1B, member of RAS oncogene family)

Targets supported by HITS-CLIP, PAR-CLIP (10):
- KDM5B (lysine demethylase 5B)
- UBR2 (ubiquitin protein ligase E3 component n-recognin 2)
- POU2F1 (POU class 2 homeobox 1)
- MSL2 (MSL complex subunit 2)
- RSPRY1 (ring finger and SPRY domain containing 1)
- EIF3A (eukaryotic translation initiation factor 3 subunit A)
- CALM2 (calmodulin 2)
- CAND1 (cullin associated and neddylation dissociated 1)
- LRP6 (LDL receptor related protein 6)
- CLTC (clathrin heavy chain)

Targets supported by PAR-CLIP (425):
AAGAB, AAK1, ABCE1, ABCF3, ABI2, AHNAK, AHSA1, AJUBA, AKAP12, ALAS1, ANO6, ARHGAP1, ARPC5, ARPP19, ASXL2, ATF6, ATN1, ATP2C1, ATP8B4, ATRAID, AVL9, BACH1, BAZ2A, BBC3, BBX,
BECN1, BET1, BOC, BPNT2, BPTF, BROX, BTG1, BTG2, BUB1, BZW1, C5orf24, CALR, CAMSAP2, CAPRIN1, CAPZA2, CAT, CBX1, CBX3, CCDC25, CCND2, CCNT2, CD164, CD4, CDC16, CDC5L,
CDC73, CDK12, CDK6, CEBPZ, CERS2, CFAP61, CGGBP1, CHCHD1, CHD9, CHERP, CHKA, CHORDC1, CHURC1, CKAP2, CLDN12, CLSPN, CMIP, CNNM2, CNOT7, COA7, COMMD10, COMMD9, COPB1, CPNE3, CREBRF,
CRY2, CSE1L, CTNNB1, CXXC1, CYP1B1, DAG1, DARS2, DCAF7, DCUN1D5, DDX17, DDX47, DDX6, DENND4B, DESI2, DHX8, DIPK1A, DIS3, DLG1, DNTTIP1, DSEL, DSTYK, DYNLL2, DYRK2, EDF1, EI24,
EIF1B, EIF4A1, EIF4G3, ELF1, ELF2, ELL2, ELMO2, EMC2, EMG1, EMP1, ENOPH1, ENSG00000263020, EP300, EP400, EPRS1, ETFRF1, ETS2, EXOC1, EXOC5, FADS1, FAM237B, FARP1, FASTKD3, FBN1, FBXL2,
FBXO11, FBXO42, FGF2, FIGN, FIGNL1, FOXK2, FRA10AC1, FRY, FYTTD1, GADD45GIP1, GALNT2, GANAB, GATAD2A, GBP4, GCH1, GID8, GJA1, GLIPR1, GNA13, GOLGA4, GOLGB1, GOLPH3L, GOSR2, GPATCH8, GREB1L,
GSK3B, GTF3C3, H1-0, H3C8, H4C3, HAPSTR1, HAUS2, HERC2, HGF, HIC2, HIPK1, HOXA11, HSDL2, HSPH1, IFI35, IKZF1, ILF3, IPPK, IQGAP1, IQSEC1, IRF2BP2, JAG1, JARID2, KCNK5, KCTD9,
KIF3B, KLF3, KLF5, KLHL42, KLHL9, KMT2A, KMT2D, KMT2E, KPNA5, KPNB1, KRR1, LARP4, LATS1, LCLAT1, LCOR, LDHB, LIN7C, LITAF, LNX2, LRP12, LRRC59, LRRC8B, LSG1, LTBP1, LZTS2,
MAP3K2, MARCHF2, MAST4, MAT2B, MBD2, MBNL1, MCM4, MCM8, MCMBP, MED21, MED29, MEPCE, MGA, MIB1, MKLN1, MKRN1, MOAP1, MOB3B, MOB3C, MRFAP1, MRPL1, MT-CO1, MT-ND5, MTCL2, MTERF3,
MTF1, MTMR12, MTPN, MYC, MYDGF, NAP1L1, NBN, NCOA2, NCOR2, NF2, NNT, NOC3L, NOTCH2, NPR3, NSMAF, NSMCE4A, NTRK2, NUBPL, NUCKS1, NUFIP2, NUP98, NUSAP1, NXF1, OTUD7B, OTX1,
PDE3A, PDE7A, PDS5A, PEA15, PEX6, PHF10, PHF20, PHLPP2, PITX1, POLDIP2, POLH, POLR1F, POM121L2, PPARGC1A, PPIB, PPIP5K2, PPP1CC, PPP1R15B, PPTC7, PRDM2, PRDM4, PRKAA1, PRKCD, PRPF40B, PRRC2C,
PSAT1, PTAR1, PTTG1IP, PUM2, PURB, PWWP2A, QSER1, RAB21, RAB2A, RAD54L2, RANBP2, RANBP9, RAPGEF6, RARS2, RASSF8, RBAK, RDH10, REEP4, RELCH, REPIN1, RERE, RFX7, RILPL2, RIN2, RNF13,
RNF139, RPA2, RPL22L1, RPL27, RREB1, RRP36, RRP8, RUNX2, SACM1L, SALL1, SBNO1, SCAF4, SCAMP2, SCD, SEC24A, SEC24B, SEC61A1, SECISBP2, SENP3, SERBP1, SERPINB9, SETD5, SIN3A, SIRAL2, SIX4,
SLC25A23, SLC30A7, SLC35B4, SLC38A2, SLC39A9, SLC45A4, SLK, SMAD5, SMC3, SMC4, SMCR8, SNRNP200, SOAT1, SPTBN1, SQLE, SRRM1, SS18, SSBP1, STAT3, SUMO3, SYAP1, TAF15, TAF4B, TAGLN2, TAOK1,
TBL1XR1, TCF7L2, TEAD4, TENT4B, TFAM, THOC7, THRAP3, TICRR, TM9SF2, TMCC1, TMEM181, TMEM237, TMEM87A, TNIK, TNRC6A, TOMM70, TOP2B, TOX4, TPR, TRA2A, TRAK2, TRIO, TSLIG3A, TXLNA, TXNRD1,
TYMS, UBE2D2, UBE2V2, UBE2Z, UBE4A, UBR4, UCK2, UGCG, UGT2B28, UPF2, URGCP-MRPS24, USP5, UTP4, VRK1, VTI1A, WDR33, WDR43, WDR76, WHAMM, XPO1, YAE1, YARS1, YKT6, YOD1, ZBED5,
ZBED6, ZBTB20, ZBTB41, ZC3H12C, ZC3H18, ZDHHC7, ZEB1, ZFAND1, ZFHX3, ZMYND8, ZNF195, ZNF354B, ZNF462, ZNF493, ZNF518A, ZNF569, ZNF616, ZNF626, ZNF644, ZNF664, ZNF675, ZNF681, ZNF682, ZNF691, ZNF724

Targets supported by qCLASH (4):
MTMR14 PKN2 RCN2 SRP68
